Structure: auditory cortex
Species: Mus musculus
Database: Alliance of Genome Resources curated wild-type expression
Identifier: EMAPA:35156
Parent terms: part of temporal lobe
Aspect: anatomical structure

Genes expressed here (17):
- Arc (activity regulated cytoskeletal-associated protein): (TS27, RNA in situ) PMID:25450958; (TS28, RNA in situ) PMID:25450958
- Calb2 (calbindin 2): (TS27, immunohistochemistry) PMID:15525772
- Elmo1 (engulfment and cell motility 1): (TS28, RNA in situ) PMID:31521773
- Elmo2 (engulfment and cell motility 2): (TS28, RNA in situ) PMID:31521773
- Elmo3 (engulfment and cell motility 3): (TS28, RNA in situ) PMID:31521773
- Epha5 (Eph receptor A5): (TS28, RNA in situ) PMID:9221918
- Gadd45a (growth arrest and DNA-damage-inducible 45 alpha): (TS28, RNA in situ) PMID:25450958; (TS27, RNA in situ) PMID:25450958
- Gadd45b (growth arrest and DNA-damage-inducible 45 beta): (TS27, RNA in situ) PMID:25450958; (TS28, RNA in situ) PMID:25450958
- Gadd45g (growth arrest and DNA-damage-inducible 45 gamma): (TS28, RNA in situ) PMID:25450958; (TS27, RNA in situ) PMID:25450958
- Id2 (inhibitor of DNA binding 2): (TS27, RNA in situ) PMID:21060110
- Kmt5b (lysine methyltransferase 5B): (TS28, RNA in situ) PMID:36897941
- Lrrk2 (leucine-rich repeat kinase 2): (TS28, RNA in situ) PMID:20403420
- Lsamp (limbic system-associated membrane protein): (TS28, knock-in reporter) PMID:24633737
- Tafa1 (TAFA chemokine like family member 1): (TS28, knock-in reporter) PMID:32123192
- Tlr9 (toll-like receptor 9): (TS28, immunohistochemistry) PMID:22666391
- Unc5d (unc-5 netrin receptor D): (TS28, RNA in situ) PMID:21216843
- Wfs1 (wolframin ER transmembrane glycoprotein): (TS27, RNA in situ) PMID:24694561; (TS28, RNA in situ) PMID:24694561
